# neural tube patterning

Organism: Danio rerio
Source: ZFIN single-gene phenotypes, by affected structure or process
Aspect: biological process

The regionalization process that regulates the coordinated growth that establishes the non-random spatial arrangement of the neural tube.

Genes whose perturbation gives this phenotype (1):
- foxo3b (forkhead box O3b): (disrupted) AB + MO1-foxo3b ZDB-PUB-110920-27; (disrupted) AB + MO2-foxo3b ZDB-PUB-110920-27

Further genes annotated to more specific terms (30):
f2, nes, cdx4, myh10, ppp1r12a, fgf8a, atp1a1a.1, pou5f3, lamc1, fgf16, nin, rest, slc7a6os, tcf7l1a, rpl11, grhl2b, fgf22, grhl3, agrn, slc2a2, cdc42se1, jupa, pax2a, slc48a1b, myh9b,
gbx1, apc, pals1a, lamb1a, dicer1

Identifier: GO:0021532
Parent terms: is a regionalization; part of neural tube development
Child terms with annotated genes: rostrocaudal neural tube patterning (29); dorsal/ventral neural tube patterning (1)
